TG(18:0/20:1(11Z)/20:4(5Z,8Z,11Z,14Z))[iso6]
Homo sapiens, Harmonizome dataset HMDB Metabolites of Enzymes

Link: http://www.hmdb.ca/metabolites/HMDB05408
Set type: metabolite
Association: protein-metabolite associations by manual literature curation
Measurement: association by literature curation

Genes (30):
LIPF DGAT2 GPAT3 LPL MOGAT3 P4HB CEL LIPE CPT1B PNLIPRP2 PNPLA4 CPT2 PLIN4 PNPLA2 PNLIPRP1 MOGAT2 PNPLA3 PNLIP MTTP PLB1 LIPA CES1 LIPG CPT1A MGLL
MOGAT1 DGAT1 LIPC APOC2 PNLIPRP3
